Gene set: Abnormal Retina Outer Plexiform Layer Morphology MP:0003732
Species: Mus musculus
Database: Enrichr library MGI Mammalian Phenotype Level 4 2024
Set type: genes associated with a phenotype
Resource: http://www.informatics.jax.org/

Genes (27):
Trpm1, Large1, Lrp5, Dnajc5, Crx, Tulp1, Irf3, Ptf1a, Prph2, Cacna1f, Dscaml1, Saxo6, Epor, Rs1, Cacna2d4, Ndp, Nr2e1, Elovl4, Lamb2, Rras2, Clcc1, Map1b, Erc2, Sptssb, Mef2d,
Syne2, Pacsin1
